Inh L1-2 PVALB CDK20 - Brain
Homo sapiens, Enrichr library HuBMAP ASCTplusB augmented 2022

Set type: marker genes of a cell type
Resource: https://hubmapconsortium.github.io/ccf-asct-reporter/

Genes (103):
RBFOX1 LRRTM3 ADCY5 WSCD2 OTUD7A KCNC1 CPLX2 LSAMP OPCML JPH4 GRID1 CELF3 RIMBP2 B3GAT1 IQSEC3 F2R STMN4 NCAN CDH20 CADM3 PTPN5 PNMA8B TMEM132C AMER2 SYP
CHL1 ACSL6 TTBK1 GPX8 ATP1A2 KIF5A CADM2 ASTN1 DUSP26 SLC6A1 RAB3C SHISA6 SLC1A2 CA10 KCNQ2 ZBBX NRXN2 SHISA7 CTNNA2 ADAMTS19 MAPK10 BSN ADAMTS12 CELF5 PNMA3
ABAT NRG3 KNDC1 DPP6 KIF1A KCNJ9 GLT1D1 ABLIM2 ADARB2 ADCYAP1R1 DDX25 PCDH11X CNTNAP4 ADGRA1 MGAT3 AJAP1 SYT10 CNTN4 UNC13A PHYHIPL PSD2 NRXN1 PAK5 KCND3 VSTM2B
PHACTR3 GRM3 ELAVL3 DLG2 LRRTM1 SEZ6L FBN2 GDF10 UNC79 ADCY2 CNTN2 RUNDC3A ABCC8 CNTN5 TCEAL2 PGBD5 FAM135B ST8SIA3 GNAO1 TMEM179 DTX1 KCNA2 SORCS3 ATCAY SLITRK1
TNR SCG3 TSPOAP1
